Gene list: TG(18:3(6Z,9Z,12Z)/22:0/18:4(6Z,9Z,12Z,15Z))
Species: Homo sapiens
Database: Harmonizome dataset HMDB Metabolites of Enzymes
Link: http://www.hmdb.ca/metabolites/HMDB52923
Set type: metabolite
Association: protein-metabolite associations by manual literature curation
Measurement: association by literature curation

Genes (34):
- APOA1 (apolipoprotein A1)
- APOA4 (apolipoprotein A4)
- APOA5 (apolipoprotein A5)
- APOB (apolipoprotein B)
- APOC3 (apolipoprotein C3)
- APOE (apolipoprotein E)
- CD36 (CD36 molecule (CD36 blood group))
- CEL (carboxyl ester lipase)
- CES1 (carboxylesterase 1)
- CETP (cholesteryl ester transfer protein)
- CPT1A (carnitine palmitoyltransferase 1A)
- CPT1B (carnitine palmitoyltransferase 1B)
- CPT2 (carnitine palmitoyltransferase 2)
- DGAT1 (diacylglycerol O-acyltransferase 1)
- DGAT2 (diacylglycerol O-acyltransferase 2)
- LIPA (lipase A, lysosomal acid type)
- LIPC (lipase C, hepatic type)
- LIPE (lipase E, hormone sensitive type)
- LIPF (lipase F, gastric type)
- LIPG (lipase G, endothelial type)
- LPL (lipoprotein lipase)
- MGLL (monoglyceride lipase)
- MOGAT1 (monoacylglycerol O-acyltransferase 1)
- MOGAT2 (monoacylglycerol O-acyltransferase 2)
- MOGAT3 (monoacylglycerol O-acyltransferase 3)
- MTTP (microsomal triglyceride transfer protein)
- P4HB (prolyl 4-hydroxylase subunit beta)
- PLB1 (phospholipase B1)
- PNLIP (pancreatic lipase)
- PNLIPRP1 (pancreatic lipase related protein 1)
- PNLIPRP2 (pancreatic lipase related protein 2 (gene/pseudogene))
- PNPLA3 (patatin like domain 3, 1-acylglycerol-3-phosphate O-acyltransferase)
- PNPLA4 (patatin like domain 4, phospholipase and triacylglycerol lipase)
- SLC27A1 (solute carrier family 27 member 1)
